Organism: Homo sapiens
Source: ChEA3 tissue library, cervix
Content: genes co-expressed with the factor in samples of this tissue

Co-expressed genes (300):
TRIM52 RPL32P3 EPM2AIP1 TRNT1 ZNF791 RRP8 TMEM138 C12orf76 ZNF655 ZNF587 TRMT10B PSMG4 DNAJB7 POLR2J3 PCF11 SPATA33 USP49 PURB ZNF814 CENATAC COG8 FAM227A RBM15 ZNF544 SPRYD4
GGCX DCAF16 SCAI AHSA2P SLC60A2 AMT PDE12 ZNF445 KCNB1 ALG11 TIMM10B KHDC4 DYNLT2 CCT6A3P SLC16A4 FSD2 NSUN5P1 ACOT11 AC024560.3 ZNF37BP CYB5R5 RP11-397P13.6 RABL2B PPARGC1B ELMOD3
SORBS2 ARGFXP2 ZNF7 CLN5 MED28 EFHC1 LOC102724594 AKR1B15 ZC3H11D RPP14 APOL4 C15orf40 MTRFR TOGARAM2 MDM4 ZNF37A SECISBP2 ZNF121 STAG3L2 CTD-2010I16.1 ZNF852 TMEM120B VHL LY6G5B LSM8
SYT15 ANKLE2 MPLKIP CENPL GK5 GNAL STAG3L3 NQO2 RPL31P52 AC009060.1 FBXL2 TIGD1 RP11-172F4.2 SFXN2 RBM28 METTL2B MYLK3 POLR2J2 FARP1 HYKK RP11-286N22.8 MED9 XRCC2 RP11-546B8.6 RBM12B
KIAA0825 LEAP2 HINFP TMEM192 ZNF594 SMIM18 P2RX5-TAX1BP3 RABL2A KLB HEMK1 PRR3 AC010522.1 ZNF562 VPS33B KLRD1 STPG1 AFG2A SLC35E3 ZSCAN30 SPDYE2B ZSCAN25 HNRNPA3P9 ZNF714 RP11-29H23.7 RNPC3
ZNF8 MRNIP SALL4 GVQW1 RPS16P5 RPS3AP2 RP1-261D10.1 ZNF460 PMS2CL C21orf58 POLG2 CMC2 RP11-613C6.4 RPS6KL1 SLA2 SLC2A11 RPAIN TRAPPC2 RP11-392O18.2 AC020915.2 TMEM212 NRDE2 EP400P1 NSUN4 METTL23
SHC4 HYPK DRC9 FBXO22 LTO1 ZNF394 RP11-333E13.2 PAAF1 RP11-708L7.9 MPHOSPH9 MTO1 RPS20P21 STK33 WDR55 ZKSCAN5 AC011406.2 EPB41L4A ARFGAP2 MSH5 SENP5 PEX26 ZNF556 RP11-365D23.2 AL136097.1 LHFPL5
PDSS1P2 RPL7P17 SUGP2 BEST1 S100PBP AGO3 CH17-38B12.4 AC073333.1 ACSM2B ARL17A RP11-757C15.4 PGPEP1 PHYKPL INPP5B BBS1 UNC80 AP000662.9 TRAPPC3L RP3-415N12.1 IRGQ MTHFD2L RP11-744K17.8 PCDHA4 CEP95 AL023806.1
RP11-111M22.2 LBHD1 ZNF207 RP11-474L11.5 CCDC122 TUBB1 PDE10A MCTP1 CYCSP2 WDR59 KCNV1 PTCD2 ALG9 PTGR2 RSRP1 STAG3L5P SLC10A1 PMS2P3 PATE4 ZKSCAN8P1 PCSK7 AF111168.1 CFAP69 SLC27A5 PARP8
FLVCR1 SPDYE16 RP11-631M21.7 LETMD1 PPIHP1 ZNF621 ST7L CELF1 ANKRD10 ZC3H8 AC004980.7 SLC6A20 RILPL1 FGF13 COQ6 SLC6A14 KLF4P1 BTBD18 TLL1 UBE2FP3 RP11-829H16.5 GP1BA ERVW-1 RP11-29B11.5 CTC-571O20.1
AQP6 TMC2 ZBED5 CCDC125 IRAK1BP1 ZNF451 VPS4A RP11-63K6.1 ERVFRD-1 TSPAN31 SAR1B TTC34 UBE2V2P4 CCDC169 ZBED6 SCAND2P AC023347.2 TYW5 RP3-522J7.5 RP11-789L4.1 LUC7L ZNF431 TMEM116 NUCLEOLINP1 PDE6A
OGG1 RP13-1056D16.2 WTIP ANKLE1 NEU3 RP11-575G13.2 ZNF35 OPRD1 RP11-619A10.1 KIAA1328 SS18L1 ATP6V0E1P3 CCDC144BP AP3S2 RBSN RP11-484L7.2 SPACA6 SLC22A5 ATAD5 HSPA8P3 ZNF169 NPM1P19 RP5-1065J22.4 AVL9 NUDT13

Transcription factor: ZNF789 (zinc finger protein 789)
